GO term: spindle assembly
Species: Dictyostelium discoideum
Database: Gene Ontology annotations
Description: The aggregation, arrangement and bonding together of a set of components to form the spindle, the array of microtubules and associated molecules that serves to move duplicated chromosomes apart.
Identifier: GO:0051225
Synonyms: bipolar spindle biosynthesis; bipolar spindle formation; spindle biosynthesis; spindle formation
Parent terms: is a spindle organization; is a membraneless organelle assembly; part of chromosome segregation
Child terms with annotated genes: spindle midzone assembly (2); mitotic spindle assembly (9)
Aspect: biological process
Evidence codes: IBA biological aspect of ancestor; IMP mutant phenotype

Genes annotated directly (6):
- spc98 (spindle pole body component 98): involved in, IBA
- gapA (IQGAP-related protein): acts upstream of or within, IMP PMID:22379107
- pppA (protein phosphatase 2A scaffold subunit): involved in, IBA
- spc97 (spindle pole body component 97): involved in, IBA
- DDB_G0283111 (centrosomal protein 75 kDa): involved in, IMP PMID:28104305
- eb1 (microtubule-associated protein EB1): involved in, IMP PMID:12134070; IBA

Further genes annotated to more specific terms (9):
kif2 dhcA kif4 DDB_G0284219 DDB_G0276779 DDB_G0285313 DDB_G0280249 kif13 DDB_G0290509
